AFG3L2
Homo sapiens, miEAA, NPInter mature

microRNAs (9):
- hsa-miR-181a-3p
- hsa-miR-181b-5p
- hsa-miR-181c-3p
- hsa-miR-181d-5p
- hsa-miR-186-3p
- hsa-miR-369-3p
- hsa-miR-374c-5p
- hsa-miR-4262
- hsa-miR-655-3p
